Organism: Homo sapiens
Source: Enrichr library Jensen DISEASES
Set type: genes associated with a disease
Resource: http://diseases.jensenlab.org/

Genes (36):
- AP3B1 (adaptor related protein complex 3 subunit beta 1)
- C9orf72 (C9orf72-SMCR8 complex subunit)
- DAB1 (DAB adaptor protein 1)
- DOCK1 (dedicator of cytokinesis 1)
- DPP6 (dipeptidyl peptidase like 6)
- ERVFRD-1 (endogenous retrovirus group FRD member 1, envelope)
- FAM149A (family with sequence similarity 149 member A)
- FAS (Fas cell surface death receptor)
- FHDC1 (FH2 domain containing 1)
- FMN2 (formin 2)
- GOLGA8B (golgin A8 family member B)
- INTS4 (integrator complex subunit 4)
- ITPR2 (inositol 1,4,5-trisphosphate receptor type 2)
- LINC02872 (long independently transcribed non-coding RNA 2872)
- MOB3B (MOB kinase activator 3B)
- MYT1L (myelin transcription factor 1 like)
- NRXN1 (neurexin 1)
- NXPH1 (neurexophilin 1)
- OPRD1 (opioid receptor delta 1)
- PBDC1 (polysaccharide biosynthesis domain containing 1)
- PPARGC1A (PPARG coactivator 1 alpha)
- PRAG1 (PEAK1 related, kinase-activating pseudokinase 1)
- PSD3 (pleckstrin and Sec7 domain containing 3)
- PTPN2 (protein tyrosine phosphatase non-receptor type 2)
- SCN8A (sodium voltage-gated channel alpha subunit 8)
- SHROOM3 (shroom family member 3)
- SLC71A2 (solute carrier family 71 member 2)
- SPAM1 (sperm adhesion molecule 1)
- SUSD1 (sushi domain containing 1)
- THSD7A (thrombospondin type 1 domain containing 7A)
- TNN (tenascin N)
- TRIM27 (tripartite motif containing 27)
- UNC13A (unc-13 homolog A)
- WNT9A (Wnt family member 9A)
- ZFP64 (ZFP64 zinc finger protein)
- ZIC5 (Zic family zinc finger 5)

Set: Motor neuron disease
